Organism: Mus musculus
Source: Alliance of Genome Resources curated wild-type expression
Aspect: anatomical structure

Genes expressed here (1):
- Hoxb6 (homeobox B6): (TS19, RNA in situ) PMID:8104549

Structure: L3 vertebral pre-cartilage condensation
Identifier: EMAPA:19352
Parent terms: part of lumbar vertebral pre-cartilage condensation
